Median cleft lip
Homo sapiens, DisGeNET, all sources

UMLS: C1850256
Class: Congenital Abnormality

Score 0.1 to 0.3 (15):
- ALX3 (ALX homeobox 3)
- CELSR2 (cadherin EGF LAG seven-pass G-type receptor 2)
- GJA1 (gap junction protein alpha 1)
- GLI3 (GLI family zinc finger 3)
- NEK1 (NIMA related kinase 1)
- TGIF1 (TGFB induced factor homeobox 1)
- OFD1 (OFD1 centriole and centriolar satellite protein)
- PIGN (phosphatidylinositol glycan anchor biosynthesis class N)
- TCTN3 (tectonic family member 3)
- INTU (inturned planar cell polarity protein)
- RIPK4 (receptor interacting serine/threonine kinase 4)
- TMCO1 (transmembrane and coiled-coil domains 1)
- ZSWIM6 (zinc finger SWIM-type containing 6)
- DDX59 (DEAD-box helicase 59)
- HYLS1 (HYLS1 centriolar and ciliogenesis associated)
